Organism: Homo sapiens
Source: Enrichr library PheWeb 2019
Set type: genes mapped to variants associated with a trait
Resource: http://pheweb.sph.umich.edu/

Genes (26):
- ABHD5 (abhydrolase domain containing 5, lysophosphatidic acid acyltransferase)
- BCKDK (branched chain keto acid dehydrogenase kinase)
- CACNA1D (calcium voltage-gated channel subunit alpha1 D)
- CADM1 (cell adhesion molecule 1)
- CEP120 (centrosomal protein 120)
- CHDH (choline dehydrogenase)
- CSNK1G3 (casein kinase 1 gamma 3)
- DPF3 (double PHD fingers 3)
- ESRRG (estrogen related receptor gamma)
- GTSCR1 (Gilles de la Tourette syndrome chromosome region, candidate 1)
- KAT8 (lysine acetyltransferase 8)
- PLEKHG7 (pleckstrin homology and RhoGEF domain containing G7)
- PRDM6 (PR/SET domain 6)
- PRSS36 (serine protease 36)
- QDPR (quinoid dihydropteridine reductase)
- RHOU (ras homolog family member U)
- RNF187 (ring finger protein 187)
- RP11-307N16.6
- SELENOK (selenoprotein K)
- SLITRK5 (SLIT and NTRK like family member 5)
- SPATA13 (spermatogenesis associated 13)
- TFDP3 (transcription factor Dp family member 3)
- TNFRSF1A (TNF receptor superfamily member 1A)
- TNFSF15 (TNF superfamily member 15)
- WHRN (whirlin)
- ZDHHC11 (zDHHC palmitoyltransferase 11)

Gene list: Chronic pulmonary heart disease
